Organism: Schizosaccharomyces pombe
Source: Gene Ontology annotations
Aspect: biological process
Evidence codes: IBA biological aspect of ancestor

Genes annotated directly: involved in, IBA (7):
- gfh1 (gamma tubulin complex GCP4 subunit Gfh1)
- mal3 (microtubule-binding protein Mal3)
- alp6 (gamma tubulin complex GCP3 subunit Alp6)
- alp4 (gamma tubulin complex GCP2 subunit Alp4)
- alp16 (gamma tubulin complex GCP6 subunit Alp16)
- mod21 (gamma tubulin complex GCP5 subunit Mod21)
- paa1 (serine/threonine protein phosphatase PP2A scaffold subunit Paa1)

Further genes annotated to more specific terms (19):
- alp7 (kinetochore-associated protein Alp7)
- alp14 (microtubule polymerase alp14)
- spo4 (serine/threonine protein kinase (DDK family) Spo4)
- peg1 (CLASP family microtubule-associated protein)
- msd1 (microtubule-anchoring factor Msd1)
- pkl1 (kinesin-14 family minus-end directed microtubule motor Pkl1)
- mzt1
- wdr8 (WD repeat-containing protein)
- nuf2 (protein Nuf2)
- spo6 (Spo4-Spo6 kinase complex regulatory subunit Spo6)
- gtb1 (gamma-tubulin)
- klp6 (kinesin-8 family plus-end directed microtubule motor Klp6)
- ase1 (antiparallel microtubule cross-linking factor Ase1)
- klp2 (kinesin-14 family minus-end directed microtubule motor Klp2)
- cam1 (calmodulin)
- cut7 (kinesin-5 family plus-end directed microtubule motor, bimC subfamily Cut7)
- klp5 (kinesin-8 family plus-end directed microtubule motor Klp5)
- pcp1 (gamma tubulin complex linker, pericentrin/kendrin Pcp1)
- dam1 (DASH complex subunit Dam1)

GO term: spindle assembly
The aggregation, arrangement and bonding together of a set of components to form the spindle, the array of microtubules and associated molecules that serves to move duplicated chromosomes apart.
Identifier: GO:0051225
Synonyms: bipolar spindle biosynthesis; bipolar spindle formation; spindle biosynthesis; spindle formation
Parent terms: is a spindle organization; is a membraneless organelle assembly; part of chromosome segregation
Child terms with annotated genes: spindle midzone assembly (5); meiotic spindle assembly (6); mitotic spindle assembly (19)
